Organism: Rattus norvegicus
Source: Gene Ontology annotations
Aspect: molecular function
Evidence codes: IDA direct assay; IEA electronic annotation; ISO sequence orthology

Genes annotated directly (4):
- Ppp2r3b (protein phosphatase 2, regulatory subunit B'', beta): enables, ISO
- Ppp3ca (protein phosphatase 3 catalytic subunit alpha): enables, IDA PMID:12135494; IEA
- Ppp3cb (protein phosphatase 3 catalytic subunit beta): enables, IDA PMID:12135494; IEA
- Ppp3cc (protein phosphatase 3 catalytic subunit gamma): enables, IEA; ISO

Further genes annotated to more specific terms (2):
- Ppm1a (protein phosphatase, Mg2+/Mn2+ dependent, 1A)
- Ppm1f (protein phosphatase, Mg2+/Mn2+ dependent, 1F)

GO term: calcium-dependent protein serine/threonine phosphatase activity
Catalysis of the reactions: protein serine phosphate + H2O = protein serine + phosphate; and protein threonine phosphate + H2O = protein threonine + phosphate. These reactions require the presence of calcium ions.
Identifier: GO:0004723
Synonyms: calcium-dependent protein serine/threonine phosphatase, intrinsic catalyst activity
Parent terms: is a protein serine/threonine phosphatase activity
Child terms with annotated genes: calmodulin-dependent protein phosphatase activity (5)
